SNAPC3
Homo sapiens, miEAA, miRTarBase mature

microRNAs (45):
- hsa-miR-4649-3p
- hsa-miR-6086
- hsa-miR-1271-3p
- hsa-miR-6499-3p
- hsa-miR-558
- hsa-miR-377-5p
- hsa-miR-6516-5p
- hsa-miR-6736-3p
- hsa-miR-550a-5p
- hsa-miR-4268
- hsa-miR-6767-3p
- hsa-miR-6511a-5p
- hsa-miR-5186
- hsa-miR-1247-3p
- hsa-miR-214-5p
- hsa-miR-6771-5p
- hsa-miR-564
- hsa-miR-6811-3p
- hsa-miR-665
- hsa-miR-4487
- hsa-miR-7977
- hsa-miR-6893-5p
- hsa-miR-302f
- hsa-miR-1238-3p
- hsa-miR-659-3p
- hsa-miR-4722-5p
- hsa-miR-550a-3-5p
- hsa-miR-219b-3p
- hsa-miR-1827
- hsa-miR-4257
- hsa-miR-6746-5p
- hsa-miR-2467-3p
- hsa-miR-3160-3p
- hsa-miR-940
- hsa-miR-4768-3p
- hsa-miR-6514-3p
- hsa-miR-4267
- hsa-miR-1910-3p
- hsa-miR-7160-5p
- hsa-miR-3612
- hsa-miR-670-3p
- hsa-miR-650
- hsa-miR-29b-2-5p
- hsa-miR-6808-5p
- hsa-miR-455-3p
